# Delta14-sterol reductase activity

Organism: Xenopus laevis
Source: Gene Ontology annotations
Aspect: molecular function
Evidence codes: IEA electronic annotation

Catalysis of the reaction: NADP+ + 4,4-dimethyl-5-alpha-cholesta-8,24-dien-3-beta-ol = NADPH + H+ + 4,4-dimethyl-5-alpha-cholesta-8,14,24-trien-3-beta-ol.

Genes annotated directly (2):
- tm7sf2.L (transmembrane 7 superfamily member 2 L homeolog): enables, IEA
- lbr.S (lamin B receptor S homeolog): enables, IEA

Identifier: GO:0050613
Synonyms: C-14 sterol reductase activity; D14-sterol reductase activity; sterol C-14 reductase activity
Parent terms: is a oxidoreductase activity, acting on the CH-CH group of donors, NAD or NADP as acceptor
